ZBTB41 (zinc finger and BTB domain containing 41)
Homo sapiens, ChEA3 tissue library, all tissues

Content: genes co-expressed with the factor in samples of this tissue

Co-expressed genes (300):
KIDINS220, CEP15, GCG, RBM4B, RIN2, TTR, CYSTM1, TOM1L1, PAFAH1B2, SCG5, CHGB, TUSC3, PCSK2, SEH1L, MOB1B, COMMD10, SYNPO2, ELL2, PPP1R9A, PDS5B, PPP3CA, CDC42BPA, GLS, RAB11A, PRRG1,
ZNF23, TMEM33, NAA20, LNPK, TSPYL1, TM4SF4, LIN7C, DYNC2LI1, AGO4, CSRNP3, FNIP1, TMEM14A, ARFGEF3, CPE, ZNF91, SAR1B, WSB2, CBR4, RO60, AZI2, TRIM55, PRELID3B, RFX6, TMED4, SEC22B,
MAP2, RP11-5A11.1, CSNK1A1, SCG3, PJA2, TRIM2, SCGN, PFN2, QPCT, DHX8, AGGF1, PTEN, CFC1, ERO1B, TWF1, TULP4, REEP3, PTS, RUFY3, CEP350, SSTR3, CPNE8, RAB6A, REEP5, CACUL1,
PPP1CB, PTPRN2, HMGB3P9, TTC3, REV3L, THAP5, OCLN, KLHL28, NECAP1, RAB3IP, SCOC, UBA6, BMS1P9, SLC39A9, CHMP5, FAM76A, XPR1, RRAGD, TMEM260, FNDC3A, KIF3A, ENPP2, MAGEE1, STXBP5, CLASP2,
TRAK2, ELAPOR1, ATP6V1A, NRXN1, SUGT1, EEA1, POLR2M, GC, BMS1P11, FNBP1L, TENT5A, EEF1AKMT3, ANK2, KCNMB2, NTM, MORF4L1, GDAP1, ACBD5, CNTN1, SNX13, NAPG, MYEF2, APC, DST, RAB3B,
SLC30A8, PEMT, TMEM61, RAB21, MORF4L2, HSPA13, NOL4, SLX4IP, MARK1, AMN1, CADPS, CRYBA2, TMEM263, HSPE1P11, TTLL7, MMP16, LIMCH1, ARHGAP5, ATP6V1D, SRP9, ZNF644, PCDH8, FBXO3, WSB1, PAM,
FAP, GCH1, DCHS2, TSPAN7, DPYSL2, RAB3C, WNK3, OXR1, HTR3B, SLC16A12, KIF21A, CPLANE1, TMCC1, TMEM106B, SCGB2A1, RAB2A, ZNF221, COG6, PNMA2, C18orf32, NDUFS5P1, SCAMP1, RGS4, RUFY2, PAK3,
UBE4A, CXXC4, VPS37A, CUL5, KIFAP3, SOX4, APPBP2, CGRRF1, MAGED1, ZNF33B, ASXL3, BEX1, RAB18, ALDH1A1, HSPA4L, RP11-33B1.1, ZBTB21, TMEM236, ST8SIA3, SPATA1, TUBB2B, CDC42, RBFOX2, COPS8, C5orf24,
NREP, LYSMD1, UNC80, SERINC1, AMER3, RP11-397G17.1, RAB11FIP2, UCN3, PTPDC1, ATP6AP2, ZNF252P, DNAJC3, HARBI1, RPL7AP28, RASAL2, TBC1D19, MIER1, PCLO, RGS17, PCMTD1, N4BP2L2, CEP170, RIMBP2, ZKSCAN1, IGIP,
CALM2, RP11-537I16.2, TNKS, LRP11, MYO6, ANKRD46, AC074141.3, BTF3L4, TMOD2, UNC79, SCAF8, PKIA, GNAQ, CBX6, SLC30A9, DYNLT3, EAF1, RRM2B, ATF2, SGCE, EXOSC6, FER, FKBP9, VWA5A, NEK1,
COPB1, DIP2C, NBEA, GSTA4, LIG4, CNTN4, PCDHA10, PLEKHA1, ZYG11B, GAD2, FGF13, PALS2, AKT3, PAK5, MTMR7, PPIL4, MAGI2, TOR1AIP2, FRYL, PTPRN, GRIA3, LCORL, EPB41L5, SENP5, LCOR,
PAPOLA, ANKEF1, GPBP1, KLF12, ERLN, KBTBD3, TMPOP1, EPM2AIP1, ZDBF2, FSD1L, TRIP11, SH3GL2, JAKMIP2, TBCK, RGS9, RP11-9J18.1, MTRNR2L12, SLC41A2, KIAA0825, ATP6V1G1, MTMR9, MAGI3, SCG2, PGAP1, ANAPC13
